GO term: establishment of cell polarity involved in ameboidal cell migration
Species: Sus scrofa
Database: Gene Ontology annotations
Description: The specification and formation of anisotropic intracellular organization that contributes to the self-propelled directed movement of an ameboid cell.
Identifier: GO:0003365
Parent terms: is a establishment of cell polarity; part of ameboidal-type cell migration
Aspect: biological process
Evidence codes: IBA biological aspect of ancestor

Genes annotated directly (3):
- AMOT (angiomotin): involved in, IBA
- AMOTL1 (angiomotin like 1): involved in, IBA
- AMOTL2 (angiomotin like 2): involved in, IBA
